Gamma-aminobutyric acid uptake (GABAU)
Therapeutic Target Database, successful target

Synonyms: GABA uptake

Drugs by highest clinical status
Approved: Tiagabine (inhibitor)
Terminated: NNC 05-2045 (inhibitor)
Investigative: NNC 711 (inhibitor); Cis-4-hydroxynipecotic acid (inhibitor); THPO (inhibitor); (R)-nipecotic acid (inhibitor); 4-substituted 2,4-dioxobutanoic acids (inhibitor)
